Organism: Homo sapiens
Source: Harmonizome dataset Allen Brain Atlas Prenatal Human Brain Tissue Gene Expression Profiles
Set type: tissue
Association: gene-tissue associations by differential expression of gene across tissues
Measurement: gene expression by microarray

High expression (1644):
H2AC6, MIX23, ZBED8, NIF3L1, USP44, TRAPPC2B, MKRN2, CRIPT, ZNF22, GLYAT, SMIM20, AASDH, CWF19L2, LOC440181, ANAPC10, SHLD1, SEC22A, HORMAD2, GDF2, SPTLC1, RLIG1, COMMD10, AEBP2, KBTBD3, SF3B6,
EMG1, HBP1, C3orf38, OSER1, PPP1CB, CIAO2A, TIFA, H2AC11, TMEM68, PPP1CC, LOC439933, EMC6, POLR2M, BKGD, DPM1, H2BC15, CEP20, DTWD1, SPHK1, TKTL1, FNTA, COA5, ARL6IP6, RAB21, CLCA1,
H2AC17, PPIL3, MBTPS2, SLC30A6, TGIF1, CTDSPL2, NSMCE2, RLBP1, CNIH4, NUP35, ACVR1, RPS7, UPP2, TCIM, TEX15, NIPSNAP2, NSMCE4A, CASQ1, TEX101, ZFX, ZNF718, PPM1D, ZMYM5, RPAP2, TEFM,
MCCC2, C12orf60, KIAA1328, PTH2R, ADAM9, BCL10, UROD, ARRDC3, ZNF530, MOXD1, MED28, CDKN1B, ZNF788P, GIN1, IL11RA, SP8, PRELID3B, OSGEPL1, POLI, LSM5, RAD1, NPAT, TGDS, C6orf120, FBXO8,
SGCE, CASP3, H2AC7, GINS1, CGRRF1, SORD, ARL1, STK17B, KCTD9P6, MRPL50, LDAH, H2BC11, RYK, CEP70, DCAF13, KCTD9, BCL2L14, DLGAP1-AS2, BTF3L4, FOLH1B, GPR180, CENPQ, SFRP1, DCT, DEPDC4,
FRYL, GLO1, H2AC16, IKBIP, ABT1, CAAP1, CCNE2, CMC1, MPPED2, YAE1, LIX1L, PHF5A, E2F8, ZIK1, GAS1, NOC3L, MRPS22, RIGI, ADH5, ZDHHC6, TIPIN, ASF1A, BET1, NGDN, CHD2,
ALPK2, TMEM116, NUP54, HGF, BLTP3B, NUDT21, LIFR, ATG12, ZNF132, MED23, H2AC19, RAD54B, ZNF410, MYNN, TFB2M, ZNF501, OSTCP2, GOLGA7, TOMM5, RAB9A, BLOC1S5, RAB8B, SPRED3, RPL22L1, FARS2,
CCDC127, SNAPC1, NAPEPLD, TMEM216, ALG13, RHOQ, LRRC58, TMSB15B, BPIFB2, H1-2, NUP37, BMP2K, ERH, IPO11, IL12A, ZNF334, LIPT2, SNRPG, MRE11, WRN, TMTC3, MTERF3, TMEM98, ETFRF1, H1-3,
ALKBH1, GPALPP1, MAT2B, SDHD, DHX40, KRABD1, E2F6, THUMPD2, H2AC8, DNAJC15, KIF20B, UBE2NL, MED31, NOXRED1, CDC73, CSTF1, HMGN1, NAT1, NCK1, BBS10, COQ5, MARCHF7, PCMTD2, OIP5, HAPLN1,
INTU, CASP6, PPWD1, TUBD1, CDCA4, ANGPTL1, FNDC3A, TET1, ZDHHC15, GABPA, PTRH2, ARHGAP19, CREB5, TMX1, SPATA22, MANEA, H2BC21, OR52B4, RAD51C, SMN2, TMEM267, SDE2, PTGR3, L3HYPDH, BCCIP,
TEX30, HSPA13, NRAS, ZNF69, MSL2, CBR3, COA1, MRPL22, KYAT3, FOLH1, OR8U9, PAPOLA, RBBP7, XRCC4, RIOK2, BBIP1, DENND4C, C4orf46, NSL1, CENPL, ITGB3BP, MGC72080, AMMECR1, RFC3, FAM227B,
H2AC13, RLIMP3, POT1, BTG3, ZNF732, STAG2, GMCL1, DPY30, H4C8, LRRC1, STK17A, FABP5P3, LOC646626, HAUS1, FGGY, CEPT1, CDK1, SPAG16, INTS14, LIN9, BRWD1, TTC32, SELENOP, ODR4, DESI2,
MCUB, PIGA, MDFIC, HDAC8, BIRC2, PSMB1, TIAL1, PCMTD1, FGFR1OP2, TMSB15A, DNAH11, TMEM18, WASHC4, MMS22L, CNTLN, UBA2, TSN, CREB1, N4BP2L2, ZNF572, ITGB8, ZCCHC9, BAG4, INO80C, SRY,
TRAPPC6A, USP1, APIP, LOC649330, ADGRG6, FABP5, HNRNPCL1, GDAP2, SERTAD3, RPL39L, EAF2, TIGD4, EREG, HEG1, FAM111A, HSPA4L, MRPS14, NIFK, CDK6, H2AZ1, RAD51B, HSPA6, CNBP, RBIS, IFT25,
NEUROD4, STOX1, NOX4, PRIM2, CRYZ, GRAMD1C, ZNF567, NMRK2, CKS1B, SGO2, CETN3, H2AB2, SFR1, H2AC20, ABCD3, TFAM, SLC2A10, ZNF235, EOMES, RAD51AP1, MSH2, PRSS50, TIGD6, LOC727930, LEMD1,
PHIP, ZNF256, TRDMT1, LINC00977, PEX11A, FANCM, PRPF38B, MRPL13, TSPAN31, C5orf34, CHCHD2P6, LOC389199, PPP6R3, EXOSC8, SYPL1, SDHAF3, RPP14, HAPSTR1, RAD9B, HACE1, RPA3, XPO1, ZNF397, RBAK, CXCL17,
ESCO1, OR1D5, C15orf40, CKS2, C8orf88, H2BC12, RAB9BP1, CLNS1A, CTAG2, SRSF7, HMGN2, HBS1L, H4C13, NUAK2, RP2, KRTAP4-4, CKS1BP6, UHRF2, SMIM30, FUNDC1, HAUS3, TFAP2C, ZNF44, STAM2, POC1B,
RPS27L, DCANP1, ACSM3, TRMO, NUFIP1, EAPP, RLN1, MPLKIP, SAR1B, SFT2D3, TUT7, TMEM217, SEC22B, HNRNPC, SUZ12, DNAJC24, CENPK, TMCO1, ZNF266, DRAM2, HMGN3, SELPLG, CCT6B, SPRTN, NUDT4B,
SNX6, VPS54, TRIM45, TMX3, SLC35F5, ZZZ3, HADH, HAT1, FBXL3, RAD18, FADD, MLLT10, ETAA1, ZNF568, ERI1, LSM3, C8orf76, GNA13, C18orf54, MND1, H3C4, NEUROG1, KLF3, DSN1, EGF,
GNPDA2, H3C11, CARHSP1, MAD2L1, OSTC, ING3, CLEC2D, CUTC, AQP5, POLR2H, STGC3, RTKN2, NFE2L2, CHCHD2, MSH6, PDCD10, ADCY7, WBP4, ZNF136, FAM76B, METTL23, CTH, AQP6, TEX13B, CMKLR2,
MTRF1, TMEM39A, PM20D2, H1-1, LAMP2, ALG10B, KRCC1, RAB3GAP2, SLC10A7, ZNF763, MRPL39, CALML6, TRMT10A, ECT2, LIPG, KANSL2, TIMM21, H1-4, FDX1, PIF1, SOX21, HELLS, RCOR3, INSIG2, MYCNOS,
RHPN1-AS1, TEX26, ARIH2OS, NEK7, ENY2, LIMA1, SAP30, TRAIP, NEK2, KLHL27, ARSD, SPIN4, DEK, PRP4K, H2AB1, RIT1, H2AC15, CTSK, HIBCH, RINT1, PALB2, ERCC6L, ZNF45, TMA16, ZMYM1,
CYYR1, MEGF10, FBXO5, ZNF253, ZFYVE16, CD82, FIGNL1, APPBP2, H2AC21, ZNF439, DIAPH3, SFT2D1, ZMYM6, MGARP, TRIM59, RNF149, TSPAN5, JUND, TMEM14B, MAP3K20, PABIR2, PRKAG1, TMEM123, CDCA7, NUDT7,
ORMDL1, WDFY1, HMGN2P15, ARL13B, C1orf174, ZNF407-AS1, QKI, FAM225B, DHX15, FRMD7, LEPROT, E2F5, PEX2, CEP97, RGN, FGF14-AS2, GATM, FPGT, TMEM128, IMMP1L, PLAG1, SPEN-AS1, SAMD9, RGS20, GARIN1A,
CTSO, ITGAE, FMO5, TPRKB, ADPGK, NR1H3, HVCN1, H3C3, ETNK1, TRPM7, HMGN2P46, TSPAN6, PNRC2, H2BC4, PIR, TTC14, CDKN3, ZNF451, ESCO2, TRMT5, EEF1DP3, DCD, BRIX1, NUDT12, ATP6V1G1,
S1PR1, PRR15, MITD1, TFAMP1, NEDD1, RPP25L, NUDCD2, PAH, SELENOK, KRT10-AS1, SLCO1C1, RHPN2, PCBD2, MTMR11, BTN2A2, MRPL42, SOX3, NUP155, PRDM13, PBK, NUP133, TXNDC12, NUSAP1, FOXN3-AS1, PARL,
NUP153, CASP8AP2, HSCB, MFSD8, RGR, TAF1A, NXN, LOC389831, FZD8, RBM7, CARNMT1, EED, PRIM1, ZBTB10, MINPP1, ID4, MCEE, TBL1XR1, ALG10, BNIP2, TMED10P1, BTAF1, PEX13, GALK2, CSTF2T,
THYN1, TMPO, TMED7, AMBP, FLT3LG, PUDP, SPATA24, ZNF511, YIPF4, SMU1, RFTN2, ZNF367, PRKD3, MTAP, ZNF300P1, LRIG3, ABHD18, GSTO2, RBM27, GEMIN6, PALS1, H2BC5, GMNN, PHB1, FCRL3,
SPDL1, NOTCH2, ELP4, DPY19L4, TMEM165, SACM1L, H4C6, ZNF432, SERP1, CDON, SAXO6, RPA2, SNX20, ZNF560, CKLF, RLN2, TWSG1, ARSL, TRIM5, H1-5, ARAP2, SASS6, MKNK1, PAX6, PCLAF,
ABCB7, SRGAP2C, CTSE, FZD3, CRBN, FXYD3, TMEM237, CRLS1, POLA1, ARHGAP5, PRKCQ-AS1, PPIL4, N4BP2L1, PAIP2, DLEU1, DUT, HESX1, LOC388849, GLYATL2, HOPX, ASPM, COMMD8, KBTBD12, SPART, RARRES2,
XRN1, PI4K2B, SYT11, SRRM1, H2BC14, SMC2, HERC5, H2AC12, LRRC34, DCPH1, SMARCA5, LTBP1, WDR35, FAS, SOX9-AS1, CCDC167, RAP2C, PRR5L, MIR9-2HG, LOC653653, H3C2, RNASE4, CDO1, NXT2, LIAS,
ZNF230, PKN2, PRPF18, LSM8, MALAT1, LINC01560, S100A13, H4C5, LYSET, CDCA2, UBR5, MON2, NT5C, CENPN, RMND1, GTF2H2B, ASCC1, CXorf38, HSPA14, NFKBIZ, SLC35D2, PLK4, ZNF17, WARS2, UBXN8,
LZTFL1, LPCAT1, POLE2, ZNF112, RACGAP1, TTK, PDLIM7, ZNF460, RNF114, PIGF, DDX60, EEF1D, GEM, ETV1, COX14, SNRPEP4, ELP5, COPS8, RPP30, CCNA2, TRAF3IP2-AS1, SEPTIN10, ERLIN2, TRIM4, AGBL1,
EXOSC3, LIMD1, GPBP1L1, MUTYH, OSTCP1, HKDC1, ZNF571, NOTCH2NLA, ZDHHC20, NUP107, GCFC2, P4HA1, LARP7, LDLRAD3, DEPDC1, PHLDB2, GULP1, GOLPH3L, FBXO43, GPX3, CABCOCO1, GNG10, PDCL, NEK4, SUGCT,
CLDND1, MORC4, GEMIN8, ZNF799, HERC6, C1DP3, PRDX4, EXTL2, CDC7, PRSS35, PCDHGC3, TRIAP1, DNMT3B, NBR1, TMPRSS5, TOR1AIP1, TP53I13, PGGT1B, TMEM243, RO60, CTPS2, POLR2K, UGT1A9, ZNF20, UMPS,
PARPBP, GINS3, SKA2, SKIDA1, CDR1, AGGF1, PLAC1, NUF2, LOC389895, METTL25, FLJ37035, TMEM218, ATF7, SLC33A1, ELP6, RIN2, NFYB, GAB1, MRPL17, UGGT2, LCA5, CHEK2P2, TMEM60, H3C8, ZNF280D,
AGA, DNAAF2, LOC100288788, C1D, CD177, SNX13, PLXNB3, NMD3, WDR5B, NUCKS1, ITGA2, HMGB1, THAP10, CDC6, CEP152, LOC100128416, H4C7, BOC, TTTY6B, PCNA, ROM1, DHFR, H4C1, CNOT7, UBTD2,
NCAPG, TMEM132B, GPCPD1, ACADM, ABCB11, ANAPC16, RAB32, KDM3A, ATOSA, ZNF576, SGK3, CLTRN, RSRP1, PPIE, CCNG1, ISCA2, GPSM2, SINHCAF, ACSS3, FOXN1, MRPL58, MAST4, LRR1, C5orf15, PDK3,
C4orf50, PGM2, GTF3C3, CNPY4, SP1, LOC79999, HJURP, CLK4, KIF11, KLHL28, SIVA1, TBC1D15, TSHZ1, XKR5, PDGFD, CFAP300, FYB2, TCEAL9, CEP350, HAUS8, TLCD5, MYO6, DEDD2, H2BC8, NAA50,
SMC5, STX8, FANCL, NDC80, SFTPA1, RIF1, EBLN2, BLZF1, MKRN3, CENPU, PRKG1, UNC50, MAPK1, CUL4B, IL17RC, SPAG9, TAS2R5, MTBP, PEX3, TIMM8B, KATNA1, COPB1, UBE2J1, SLC25A20, CD58,
ZNF614, IFNGR1, RMI2, PRAMEF1, TTC23, BBX, LOC646999, SLC4A8, MELK, SALL1, HMGB1P16, NMU, DRC8, MAP2K6, RCN2, DET1, NRG1, DARS1, LTBP3, PIGH, IL33, ECI2, PLGRKT, GALNT4, SAMD9L,
MED20, NUBP1, DDX6, HSPE1P7, GTPBP10, CAND1, SALL3, NUS1, PCGF5, PSAT1, ARHGAP12, TYW1B, PDLIM2, TMEM67, SHROOM3, PRTFDC1, CENPI, ZNF525, SCML2, PKD2, LOC644422, FAN1, CREM, LRRC37BP1, TAF8,
FAM111B, DSG2, CENPE, ZMAT1, C19orf48P, LOC727983, MRPL51, LRP4, NOBOX, S100PBP, NUP62CL, TMEM196, CDC25C, WDHD1, STAG1, PSPH, RNF207, CENPH, MAMDC2, MNAT1, CNGB3, KRT7, ZNF404, MIS18BP1, MRPS18C,
PEA15, H2BC26, GSTCD, HMMR, RIDA, MYOT, OARD1, POFUT4, TVP23C, SPG11, MIMS1, NGLY1, MOB4, NNMT, WEE1, NADK2, SMIM3, CENPA, KIF18A, PDCD4-AS1, NPHP3, FMO4, MKLN1, MMADHC, DCP2,
ABHD3, KRTAP26-1, RSL24D1P11, BBS2, MASTL, H2BC17, DLEU2, CYP4V2, FMO1, MTRR, USH1C, MIS12, SMAD4, C1orf116, H3C10, SREK1IP1, BUB1, CINP, OR7E156P, DCBLD2, SLC71A2, CEP83, VMA21, TMEM33, WDR89,
MTG1, FAM199X, SKA1, GPR137B, FSTL1, CHIC2, ZNF625, ZBTB33, SMIM15, MOSPD2, RPS3A, LIPC, YEATS4, GON7, KATNBL1, ABCA1, RFWD3, ERI2, BFAR, SNRPE, ANKRD26, FXYD1, KMO, LOC284648, RBM39,
MRPS30, CEP57L1, PTGDR, AIMP1, SCAF11, POLQ, CTNNAL1, ARID2, ATRAID, TBX21, VEZF1, TUBGCP3, G3BP1, CHST9, HADHB, GLI3, PAFAH1B2, CHEK2, YOD1, H2AC4, MIR924HG, PHF7, RSL24D1, BPNT1, STON1,
SLC38A2, GPC4, TRPV4, MTARC2, HSD17B8, ZNF83, STK3, ANP32E, IER3IP1, HAUS4, THAP5, CHRDL2, SMURF2, HERPUD2, METTL25B, NR1D2, LGALS3, FIRRM, SKIC8, WAPL, ARID4B, RPF1, IGF2BP3, PHYKPL, NSUN7,
PRPF39, CHEK1, CERS5, RTL3, NUDT4, TRMT61B, CCNL1, COG6, CCDC138, CREB3L4, SEPTIN2, P3H2, MOB3B, RNFT1, SPRED1, PGRMC2, CYP11A1, DAND5, PAGR1, H2BC18, COL4A6, METTL15, TMEM14C, RRM2, JAM3,
ZNF420, SFXN5, HES1, PDSS1, PSMA2, ELMOD2, G2E3, LRRC3B, RGP1, NDC1, MMP14, KCTD6, H2BC10, ANXA2P1, ADH4, ZFY, BMPR1B, SYCE2, FTCDNL1, ZNF518A, RFC2, TMA7, H4C4, IDNK, MTFR2,
CNIH1, DRG1, DDX3X, IRAK1BP1, LBR, ARSG, CLN5, SRP9, PRDM16, TRIM21, CDKN2C, KRTAP19-7, STC2, FEM1C, SULT1A3, PIN4, H4C2, AZIN1, H2AZ2, HLA-DOB, DUSP19, CDIN1, SEPTIN11, SCYL3, TMED5,
SNRNP48, BUB3, GADD45A, SIAH2, FMR1, H4C14, SMC4, TMEM35B, CYP4F8, TMEM223, SLC30A5, ZDHHC13, H3C7, OR7E36P, SMC6, ADK, CRYL1, ANXA2P3, PIBF1, CCDC28A, ASF1B, RIPK1, TOB2P1, KIF15, MBIP,
NAALADL1, GSTO1, NOTCH4, OPN3, IQUB, POC1A, TYMSOS, FAM91A1, CDC45, HMGB2, DPH3P1, LOC100506282, ZNF770, TMEM92, PWWP2A, ZBTB25, ACP1, ERGIC2, GGACT, CCDC102B, FAXDC2, IFT70A, SPC24, RILPL2, CCDC17,
AGBL2, GCA, SMIM7, C5, MICU2, LARP4, RRM1, CCDC59, LCTL, RIOX2, MTA3, H2BC3, ZNF845, SNAP23, UHRF1, PPM1A, MAGOH, LOC728673, LRRC42, ZNF93, ZRANB2, LNPK, STBD1, ZNF189, PSIP1,
FANCI, FAM114A1, CYP39A1, ZNF606, PLEKHA2, TICAM2, VPREB1, MRM2, WEE2-AS1, H3C15, CASP1, WDFY2, RHOT1, TMEM107, SOX9, GOLM2, APOM, FZD2, LRP6, LOC442572, ASAP1, ELF1, NTMT2, SEC11A, PCGF6,
SNX5, BRCA2, TAF9B, ATAD2, IL1RN, ZC3H12C, ARF6, ZCCHC10, PPIH, SAV1, ZNF615, BTG1, MRPL47, CDC50A, HNMT, PLEKHF2, LAMP5, LOC646719, SARNP, GADD45G, LOC730101, MTX3, NAP1L1, CLGN, TULP3,
UMAD1, SCARA3, SPC25, LINC01089, DCLRE1A, OSGEP, PALLD, TIMM8A, FAM171B, AIDA, RAD54L, ACTL6A, REEP3, ZNF107, UBE2D3, MAIP1, POGLUT3, NUP98, NUP58, DUSP11, SERPINB6, PRPS1L1, CDKAL1, SOAT1, KANSL1-AS1,
MYL6, ZNF438, LOC100131360, PCNX4, ATP10D, VCPIP1, ARL5B, NRF1, ACTN1, ZNF543, NANOGP1, ALG11, H3C1, HHAT, PRR11, ATG4C, SELENBP1, KIF23, MRPL11, CRADD, TAF7, PHF11, ZNF701, CCNB2, MBD2,
CENPM, YAP1, PTCD3, HFM1, TPD52L2, H2BC6, GCLM, TPT1P4, ZNF28, LOX, ASB3, NKX3-1, C1orf226, NEMP1, CCDC121, HAUS5, PGGHG, CNN3, CA3, BAZ2B, METTL14, SHCBP1, TYW3, TRA2B, TXLNG,
SPTY2D1, IGDCC4, TYMS, ZNF682, SMUG1, CTSF, FAM13A, IFT46, CHM, MCM6, LAPTM4B, ZNF780A, SCRN2, CIP2A, AFG2A, SMIM19, SLC26A7, MIR9-1HG, CD99P1, LPAR4, TSEN34, METTL27, SLC25A35, IL26, GPBP1,
MXD3, ZRANB1, HSPE1, ALG5, KIAA0586, RDM1, ITGAV, RAB28, MAGT1, RFC4, RPLP0P2, NEDD4, CPNE3, CNMD, VEPH1, TRAM1, MIR1915HG, ZNF137P, TMED2, DNASE2B, TNFRSF12A, TTI2, CENPC, NBPF22P, ZNF519,
CEP128, TRIP12, MAP3K1, ACAD11, PCNP, PPCDC, HEATR5A, ZNF644, GUSBP3, H2BC7, PBX2, RFC5, COL4A5, CCDC141, B2M, ARL5A, RNASEH2B, APOBEC3D, PLAT, RNU12-2P, MPHOSPH9, TMF1, BIRC5, TENT2, DDIAS,
CEP76, HINT3, PSMB8, PON1, EIF3E, IPO5P1, CEP83-DT, HS3ST3A1, PEX19, FBXO32, DPPA4, CCN1, ZNF143, KIF4A, GK3, ZNF416, LACTB2, DNAAF3, PMAIP1, LOC100130691, ORC6, ALG14, ZNF426, H2BC13, ECI1,
SRCAP, RNASEH2C, PRAMEF7, BTBD19, IFT57, GNG11, DERL2, CYP27A1, GINM1, MTREX, IFT70B, CEACAM7, GEN1, ISY1, TOP2A, PRR34, SMAD5-AS1, GPX7, SPICE1, LOC100128108, SAP30L, MED11, BMP7, CEP135, OR7E24,
ABCD4, FRS2, JUN, CGGBP1, MRPL19, CNTRL, SCAF8, CCNB1, H2BC9, RFC1, MPDZ, KLHL30, UFL1, SAAL1, VSX1, LXN, MBNL2, DHRSX, KNTC1, FAM117A, H3P6, FUNDC2, LRGUK, BARD1, DBR1,
SEPHS1P4, PTPN12, CD46, UBE2CP4, H3C6, OMA1, PIGM, CD164, MED30, KNSTRN, RAN, CYBA, SEL1L3, DMRTA1, ZNF566, ZWINT, GYPC, ATG10, C1RL

Set: VZ in orbital frontal cortex
